Organism: Mus musculus
Source: miEAA, miRBase Seed family mature

microRNAs (2):
mmu-miR-218-1-3p, mmu-miR-496b

microRNA set: AACAUGG
